Organism: Homo sapiens
Source: miEAA, GO Annotations indirect mature

microRNAs (4):
hsa-miR-132-3p, hsa-miR-335-5p, hsa-miR-488-3p, hsa-miR-488-5p

microRNA set: 4-nitrophenol metabolic process (GO:0018960)
